microRNA set: outer medullary collecting duct development (GO:0072060)
Species: Homo sapiens
Database: miEAA, GO Annotations indirect mature

microRNAs (77):
hsa-miR-7854-3p, hsa-miR-150-5p, hsa-miR-125a-3p, hsa-miR-1207-5p, hsa-miR-765, hsa-miR-4784, hsa-miR-7113-5p, hsa-miR-3681-5p, hsa-miR-6851-5p, hsa-miR-3691-5p, hsa-miR-3714, hsa-miR-4710, hsa-miR-23b-5p, hsa-miR-19a-3p, hsa-miR-6843-3p, hsa-miR-6871-5p, hsa-miR-6790-3p, hsa-miR-3689c, hsa-miR-6785-5p, hsa-miR-548aj-5p, hsa-miR-3689b-3p, hsa-miR-548x-5p, hsa-miR-3689d, hsa-miR-640, hsa-miR-764,
hsa-miR-4722-5p, hsa-miR-23a-5p, hsa-miR-4736, hsa-miR-9500, hsa-miR-6849-5p, hsa-miR-6780a-5p, hsa-miR-4698, hsa-miR-4632-3p, hsa-miR-532-3p, hsa-miR-6893-5p, hsa-miR-548g-5p, hsa-miR-6808-5p, hsa-miR-6858-5p, hsa-miR-6865-5p, hsa-miR-4689, hsa-miR-6821-3p, hsa-miR-6134, hsa-miR-2116-3p, hsa-miR-19b-3p, hsa-miR-6815-5p, hsa-miR-1228-3p, hsa-miR-4713-5p, hsa-miR-6879-5p, hsa-miR-6886-5p, hsa-miR-3689a-3p,
hsa-miR-30b-3p, hsa-miR-4747-5p, hsa-miR-7106-5p, hsa-miR-548aw, hsa-miR-6848-3p, hsa-miR-940, hsa-miR-6837-5p, hsa-miR-1468-3p, hsa-miR-548f-5p, hsa-miR-873-5p, hsa-miR-378a-5p, hsa-miR-335-5p, hsa-miR-4764-5p, hsa-miR-4763-3p, hsa-miR-5196-5p, hsa-miR-6747-3p, hsa-miR-6779-5p, hsa-miR-1273h-5p, hsa-miR-3934-5p, hsa-miR-7150, hsa-miR-4728-5p, hsa-miR-149-3p, hsa-miR-4433b-3p, hsa-miR-4685-5p, hsa-miR-3150b-3p,
hsa-miR-6799-5p, hsa-miR-6883-5p
